# sarcoplasm (GO:0016528)

Organism: Caenorhabditis elegans
Source: WormEnrichr library Coexpression Predicted GO Cellular Component 2018
Set type: genes predicted for the term from their co-expression with genes already linked to it

Genes (78):
exc-7 gpd-3 Y65B4A.2 pat-4 rig-3 his-71 egl-13 sma-5 lgc-34 alp-1 cpz-2 rpl-23A.1 lat-2 lev-1 rpl-11.2 cal-2 asd-2 lev-10 sem-4 acr-8 unc-82 unc-98 rfip-1 lin-18 klc-2
bar-1 klp-3 unc-115 D2092.4 unc-1 unc-96 lgc-39 bam-2 R07E3.1 pef-1 ncr-1 kin-2 best-23 sup-12 hot-9 ceh-18 egl-44 nlg-1 ZC190.4 pbo-5 kin-29 nhr-3 feh-1 F11E6.8 F54D1.6
tag-343 unc-49 mrp-1 dyc-1 anmt-3 hif-1 adah-1 cdk-14 exc-5 sir-2.2 rab-19 hlb-1 gid-2 ptp-1 lim-9 tmc-1 egl-15 Y43E12A.2 abts-3 klp-4 unc-95 saeg-1 deb-1 twk-8 ndx-1
tax-6 kgb-1 camt-1
